# PD119228

Organism: Homo sapiens
Source: Probes & Drugs

Targets (4):
- PDE4B (phosphodiesterase 4B): biochemical pActivity 4.85
- PIM2 (Pim-2 proto-oncogene, serine/threonine kinase): biochemical pActivity 5.6
- PIM3 (Pim-3 proto-oncogene, serine/threonine kinase): biochemical pActivity 6.55
- PIM1 (Pim-1 proto-oncogene, serine/threonine kinase): biochemical pActivity 6.02
